TG(20:2n6/22:1(13Z)/20:3n6)
Homo sapiens, Harmonizome dataset HMDB Metabolites of Enzymes

Link: http://www.hmdb.ca/metabolites/HMDB53434
Set type: metabolite
Association: protein-metabolite associations by manual literature curation
Measurement: association by literature curation

Genes (34):
MTTP CES1 MGLL MOGAT3 LIPA APOE PNLIPRP2 PNLIP SLC27A1 LIPF PNPLA3 DGAT1 LIPG CPT1A LIPC LIPE PNLIPRP1 APOA1 CEL CPT2 LPL APOC3 CETP MOGAT1 DGAT2
APOA4 APOB CPT1B CD36 MOGAT2 PLB1 P4HB APOA5 PNPLA4
